# FIIN-2

Organism: Homo sapiens
Source: Probes & Drugs

Targets (4):
- FGFR1 (fibroblast growth factor receptor 1): biochemical pActivity 9.0
- FGFR2 (fibroblast growth factor receptor 2): biochemical pActivity 7.82
- FGFR3 (fibroblast growth factor receptor 3): biochemical pActivity 7.03
- FGFR4 (fibroblast growth factor receptor 4): inhibitor; covalent; biochemical pActivity 7.49
